# acf

Organism: Homo sapiens
Source: Harmonizome dataset GeneRIF Biological Term Annotations
Set type: biological term
Association: gene-biological term associations from literature-supported statements describing functions of genes
Measurement: association by literature curation

Genes (11):
- A1CF (APOBEC1 complementation factor)
- APOBEC1 (apolipoprotein B mRNA editing enzyme catalytic subunit 1)
- BAZ1A (bromodomain adjacent to zinc finger domain 1A)
- BMP4 (bone morphogenetic protein 4)
- CHAF1A (chromatin assembly factor 1 subunit A)
- CHD4 (chromodomain helicase DNA binding protein 4)
- CTNNB1 (catenin beta 1)
- NOS2 (nitric oxide synthase 2)
- NUCLEOLIN (nucleolin multifunctional protein)
- SPI1 (Spi-1 proto-oncogene)
- TP53 (tumor protein p53)
